GO0015288 porin activity
Mus musculus, miEAA, miRWalk GO mature

microRNAs (3):
- mmu-miR-26a-5p
- mmu-miR-9-5p
- mmu-miR-181a-5p
